Organism: Saccharomyces cerevisiae S288C
Source: Saccharomyces Genome Database phenotype annotations

Genes whose perturbation gives this phenotype (255):
- AFG3: null, classical genetics, increased resistance to ER stress, induced by tunicamycin PMID:23167605
- AIM4: null, systematic mutation set PMID:21179023
- AIM44: null, systematic mutation set PMID:21179023
- AIR1: null, systematic mutation set PMID:21179023
- ALB1: null, systematic mutation set PMID:21179023
- ALG5: null, systematic mutation set PMID:21179023
- ALG7: activation, classical genetics PMID:6096695
- APL6: null, systematic mutation set PMID:21179023
- APM4: null, systematic mutation set PMID:21179023
- APQ12: null, systematic mutation set PMID:21179023
- ARC18: null, systematic mutation set PMID:21179023
- ASC1: null, systematic mutation set PMID:21179023
- ASM4: null, systematic mutation set PMID:21179023
- BCK1: overexpression, classical genetics PMID:16380504
- BEM1: null, systematic mutation set PMID:21179023
- BEM4: null, systematic mutation set PMID:21179023
- BFA1: null, systematic mutation set PMID:21179023
- BIM1: reduction of function, systematic mutation set PMID:34663920
- BLM10: null, systematic mutation set PMID:21179023
- BNI4: null, systematic mutation set PMID:21179023
- BRR1: null, systematic mutation set PMID:21179023
- BUD14: null, systematic mutation set PMID:21179023
- BUD21: null, systematic mutation set PMID:21179023
- BUD8: null, systematic mutation set PMID:21179023
- BUG1: null, systematic mutation set PMID:21179023
- BUL1: null, systematic mutation set PMID:21179023
- CAF40: null, systematic mutation set PMID:21179023
- CAP2: null, systematic mutation set PMID:21179023
- CBT1: null, systematic mutation set PMID:21179023
- CHD1: null, systematic mutation set PMID:21179023
- CHO1: reduction of function, systematic mutation set PMID:34663920
- CHS5: null, systematic mutation set PMID:21179023
- CHS6: null, systematic mutation set PMID:21179023
- CHS7: null, systematic mutation set PMID:21179023
- CIN1 (Cin1p): null, systematic mutation set PMID:21179023
- CKA1: null, systematic mutation set PMID:21179023
- CKA2: null, systematic mutation set PMID:21179023
- CKB2: null, systematic mutation set PMID:21179023
- CKI1: null, systematic mutation set PMID:21179023
- CLA4: null, systematic mutation set PMID:21179023
- CLB2: null, systematic mutation set PMID:21179023
- CLB5: null, systematic mutation set PMID:21179023
- CLB6: null, systematic mutation set PMID:21179023
- CLN3: null, systematic mutation set PMID:21179023
- CSE2: null, systematic mutation set PMID:21179023
- CTF3: null, systematic mutation set PMID:21179023
- CYK3: null, systematic mutation set PMID:21179023
- DBP3 (RNA-dependent ATPase DBP3): null, systematic mutation set PMID:21179023; null, classical genetics, increased resistance to ER stress, induced by tunicamycin PMID:23167605
- DBR1: null, systematic mutation set PMID:21179023
- DCC1: null, systematic mutation set PMID:21179023
- DDC1: null, systematic mutation set PMID:21179023
- DEG1: null, systematic mutation set PMID:21179023
- DPB4: null, systematic mutation set PMID:21179023
- DPL1: null, systematic mutation set PMID:21179023
- DST1: null, systematic mutation set PMID:21179023
- EAF1: null, systematic mutation set PMID:21179023
- EDE1: null, systematic mutation set PMID:21179023
- ELG1: null, systematic mutation set PMID:21179023
- ELP4: null, classical genetics, increased resistance to ER stress, induced by tunicamycin PMID:23167605
- ENT5 (Ent5p): null, systematic mutation set PMID:21179023
- EOS1: null, classical genetics PMID:17187761; null, systematic mutation set PMID:21179023
- ERG2: null, systematic mutation set PMID:21179023
- ERG6: null, systematic mutation set PMID:21179023
- ERV14 (cornichon family protein): null, systematic mutation set PMID:21179023
- FUS3: null, systematic mutation set PMID:21179023
- GAL4: null, systematic mutation set PMID:21179023
- GAS1: null, systematic mutation set PMID:21179023
- GBP2 (single-stranded telomeric DNA-binding/mRNA-binding protein): null, systematic mutation set PMID:21179023
- GCN1: null, systematic mutation set PMID:21179023
- GCR2: null, systematic mutation set PMID:21179023
- GIM4: null, systematic mutation set PMID:21179023
- GOS1 (Gos1p): null, systematic mutation set PMID:21179023
- GPA2: null, classical genetics, increased resistance to ER stress, induced by tunicamycin PMID:23167605
- GPR1: null, classical genetics, increased resistance to ER stress, induced by tunicamycin PMID:23167605
- GRX6: null, classical genetics PMID:18503006
- GRX7 (glutathione-disulfide reductase GRX7): null, classical genetics PMID:18503006
- GTA1: null, systematic mutation set PMID:21179023
- GYP1: null, systematic mutation set PMID:21179023
- HAC1: unspecified, classical genetics PMID:17108329
- HAL1: null, systematic mutation set PMID:21179023
- HAP5: null, systematic mutation set PMID:21179023
- HCM1: null, systematic mutation set PMID:21179023
- HHF1: null, systematic mutation set PMID:21179023
- HHT2: null, systematic mutation set PMID:21179023
- HMT1: null, systematic mutation set PMID:21179023
- HOS3: null, systematic mutation set PMID:21179023
- HOS4: null, systematic mutation set PMID:21179023
- HSM3: null, systematic mutation set PMID:21179023
- HST1: null, systematic mutation set PMID:21179023
- HTA1 (histone H2A): null, systematic mutation set PMID:21179023
- IES1: null, systematic mutation set PMID:21179023
- IKI3: null, systematic mutation set PMID:21179023
- IML3: null, systematic mutation set PMID:21179023
- INP51: null, systematic mutation set PMID:21179023
- ISR1: null, classical genetics PMID:32579556
- JJJ1: null, systematic mutation set PMID:21179023
- KAR5: null, systematic mutation set PMID:21179023
- KEX2: null, systematic mutation set PMID:21179023
- KIN1: reduction of function, systematic mutation set PMID:34663920
- KNS1: null, systematic mutation set PMID:21179023
- KSP1: null, systematic mutation set PMID:21179023
- LAS21: null, systematic mutation set PMID:21179023
- LCB3: null, systematic mutation set PMID:21179023
- LEA1: null, systematic mutation set PMID:21179023
- LEM3: null, systematic mutation set PMID:21179023
- LHS1: null, systematic mutation set PMID:21179023
- LIN1: null, systematic mutation set PMID:21179023
- LOS1: null, systematic mutation set PMID:21179023
- LSM1: null, systematic mutation set PMID:21179023
- MED2: overexpression, classical genetics, significantly higher resistance to ER stress relative to wt cells PMID:33045248
- MET18: null, systematic mutation set PMID:21179023
- MMS1 (Mms1p): null, systematic mutation set PMID:21179023
- MRC1: null, systematic mutation set PMID:21179023
- MSH4: null, systematic mutation set PMID:21179023
- MUB1: null, systematic mutation set PMID:21179023; null, classical genetics PMID:21931558
- MUD1: null, systematic mutation set PMID:21179023
- MUS81: null, systematic mutation set PMID:21179023
- MYO5: reduction of function, systematic mutation set PMID:34663920
- NAM7: null, systematic mutation set PMID:21179023
- NCL1: null, systematic mutation set PMID:21179023
- NEW1: reduction of function, systematic mutation set PMID:34663920
- NMD2 (Nmd2p): null, systematic mutation set PMID:21179023
- NNF2: null, systematic mutation set PMID:21179023
- NOP12: null, systematic mutation set PMID:21179023
- NTE1: overexpression, classical genetics, inositol-free medium PMID:19841481
- NTO1: null, systematic mutation set PMID:21179023
- NUT1: null, systematic mutation set PMID:21179023
- NVJ2: null, systematic mutation set PMID:21179023
- OST3 (dolichyl-diphosphooligosaccharide--protein glycotransferase OST3): null, systematic mutation set PMID:21179023
- PAC2: null, systematic mutation set PMID:21179023
- PCT1: null, systematic mutation set PMID:21179023
- PEP8: null, systematic mutation set PMID:21179023
- PHO84: null, systematic mutation set PMID:21179023
- PHO86: null, systematic mutation set PMID:21179023
- PIG1: null, systematic mutation set PMID:21179023
- PIH1: null, systematic mutation set PMID:21179023
- PIL1: reduction of function, systematic mutation set PMID:34663920
- PKH3: null, systematic mutation set PMID:21179023
- PMS1: null, systematic mutation set PMID:21179023
- PMT1: null, systematic mutation set PMID:21179023
- POL32: null, systematic mutation set PMID:21179023
- POL4: null, systematic mutation set PMID:21179023
- PRE9 (proteasome core particle subunit alpha 3): null, systematic mutation set PMID:21179023
- PSP1: null, systematic mutation set PMID:21179023
- PSY2: null, systematic mutation set PMID:21179023
- PTP2: null, systematic mutation set PMID:21179023
- PTP3: null, systematic mutation set PMID:21179023
- PUF4: null, systematic mutation set PMID:21179023
- RAD17: null, systematic mutation set PMID:21179023
- RAD4: null, systematic mutation set PMID:21179023
- RAS1: null, systematic mutation set PMID:21179023
- REI1: null, classical genetics, increased resistance to ER stress, induced by tunicamycin PMID:23167605
- RIC1: null, systematic mutation set PMID:21179023
- RIF1: null, systematic mutation set PMID:21179023
- RIM1: null, classical genetics, increased resistance to ER stress, induced by tunicamycin PMID:23167605
- RPA49: reduction of function, systematic mutation set PMID:34663920
- RPB2: reduction of function, systematic mutation set PMID:34663920
- RPL13A: null, classical genetics, increased resistance to ER stress, induced by tunicamycin PMID:23167605
- RPL19A (60S ribosomal protein eL19 RPL19A): null, classical genetics, increased resistance to ER stress, induced by tunicamycin PMID:23167605
- RPL19B (60S ribosomal protein eL19 RPL19B): reduction of function, systematic mutation set PMID:34663920
- RPL20B: null, classical genetics, increased resistance to ER stress, induced by tunicamycin PMID:23167605
- RPL22A: null, classical genetics, increased resistance to ER stress, induced by tunicamycin PMID:23167605
- RPL23A: null, classical genetics, increased resistance to ER stress, induced by tunicamycin PMID:23167605
- RPL34B: null, classical genetics, increased resistance to ER stress, induced by tunicamycin PMID:23167605
- RPL37B: null, classical genetics, increased resistance to ER stress, induced by tunicamycin PMID:23167605
- RPL43B: null, classical genetics, increased resistance to ER stress, induced by tunicamycin PMID:23167605
- RPL6B: null, classical genetics, increased resistance to ER stress, induced by tunicamycin PMID:23167605
- RPL9A: null, classical genetics, increased resistance to ER stress, induced by tunicamycin PMID:23167605
- RPP2B: null, classical genetics, increased resistance to ER stress, induced by tunicamycin PMID:23167605
- RPS14A (40S ribosomal protein uS11 RPS14A): reduction of function, systematic mutation set PMID:34663920
- RPS4A (40S ribosomal protein eS4 RPS4A): null, systematic mutation set PMID:21179023
- RPS8A: null, systematic mutation set PMID:21179023
- RPT4: reduction of function, classical genetics PMID:18174173
- RRP6: null, systematic mutation set PMID:21179023
- RRP8: null, systematic mutation set PMID:21179023
- RSA3: null, systematic mutation set PMID:21179023
- RSC2: null, systematic mutation set PMID:21179023
- RTR1 (RNA polymerase II subunit B1 CTD phosphatase RTR1): null, systematic mutation set PMID:21179023
- RTS1: null, systematic mutation set PMID:21179023
- RTT101: null, systematic mutation set PMID:21179023
- RTT102: null, systematic mutation set PMID:21179023
- RTT103: null, systematic mutation set PMID:21179023
- RTT106: null, systematic mutation set PMID:21179023
- RVS167: null, systematic mutation set PMID:21179023
- RXT3: null, systematic mutation set PMID:21179023
- SAE2: null, systematic mutation set PMID:21179023
- SAK1: null, systematic mutation set PMID:21179023
- SAM37: null, systematic mutation set PMID:21179023
- SCD6: null, systematic mutation set PMID:21179023
- SEN1 (DNA/RNA helicase SEN1): unspecified, classical genetics, growth unaffected relative to wt, where growth is diminished PMID:27718307
- SER2: null, systematic mutation set PMID:21179023
- SGF11: null, systematic mutation set PMID:21179023
- SIC1: null, systematic mutation set PMID:21179023
- SIN3: null, systematic mutation set PMID:21179023
- SIR2: null, systematic mutation set PMID:21179023
- SKI2 (SKI complex RNA helicase subunit SKI2): null, systematic mutation set PMID:21179023
- SLA1: null, systematic mutation set PMID:21179023
- SLM1: null, systematic mutation set PMID:21179023
- SLM3: null, systematic mutation set PMID:21179023
- SLX4 (Slx4p): null, systematic mutation set PMID:21179023
- SLX9: null, systematic mutation set PMID:21179023
- SNC2: null, systematic mutation set PMID:21179023
- SND3: null, systematic mutation set PMID:21179023
- SNU66: null, systematic mutation set PMID:21179023
- SPA2: null, systematic mutation set PMID:21179023
- SPS1: null, classical genetics, increased resistance to ER stress, induced by tunicamycin PMID:23167605
- SPT2: null, systematic mutation set PMID:21179023
- SPT21: null, systematic mutation set PMID:21179023
- SPT4: null, classical genetics, increased resistance to ER stress, induced by tunicamycin PMID:23167605
- SQS1: reduction of function, systematic mutation set PMID:34663920
- SRB2: null, systematic mutation set PMID:21179023
- SSB2: overexpression, classical genetics PMID:30382435
- SSN3: null, classical genetics PMID:17108329
- SSO2: null, systematic mutation set PMID:21179023
- STV1: null, systematic mutation set PMID:21179023
- SUR2: null, systematic mutation set PMID:21179023
- SWI4: reduction of function, systematic mutation set PMID:34663920
- SWI5 (DNA-binding transcription factor SWI5): null, systematic mutation set PMID:21179023
- TCB3: null, systematic mutation set PMID:21179023
- TEF4: null, systematic mutation set PMID:21179023
- TGS1: null, systematic mutation set PMID:21179023
- THR1: null, systematic mutation set PMID:21179023
- TIF1: null, systematic mutation set PMID:21179023
- TIF4631: null, classical genetics, increased resistance to ER stress, induced by tunicamycin PMID:23167605
- TIF4632: null, systematic mutation set PMID:21179023
- TIM13: null, systematic mutation set PMID:21179023
- TIM8: null, classical genetics, null mutant displays increased resistance to ER stress inducer tunicamycin on plates and in liquid c PMID:40001574
- TMA23: null, systematic mutation set PMID:21179023
- TOF1 (Tof1p): null, systematic mutation set PMID:21179023
- TOP1: null, systematic mutation set PMID:21179023
- TPK3: null, systematic mutation set PMID:21179023
- TPM1 (tropomyosin TPM1): null, systematic mutation set PMID:21179023
- TPM2: null, systematic mutation set PMID:21179023
- TVS1: null, systematic mutation set PMID:21179023
- UBA3 (NEDD8-activating protein UBA3): null, systematic mutation set PMID:21179023
- UBA4: null, systematic mutation set PMID:21179023
- UBC4: null, systematic mutation set PMID:21179023
- UBC8: null, systematic mutation set PMID:21179023
- UBP14: null, systematic mutation set PMID:21179023
- UBP8: null, systematic mutation set PMID:21179023
- UBR2: null, systematic mutation set PMID:21179023; null, classical genetics PMID:21931558; null, classical genetics, increased resistance to ER stress, induced by tunicamycin PMID:23167605
- UBX2: null, systematic mutation set PMID:21179023
- UPF3: null, systematic mutation set PMID:21179023
- VIP1: null, systematic mutation set PMID:21179023
- VRP1: null, systematic mutation set PMID:21179023
- WHI2: null, systematic mutation set PMID:21179023
- WHI5: null, systematic mutation set PMID:21179023
- XRN1: null, systematic mutation set PMID:21179023
- YBR196C-A: null, classical genetics PMID:37164009
- YGR054W: null, systematic mutation set PMID:21179023
- YJR056C: reduction of function, systematic mutation set PMID:34663920
- YKU80: null, systematic mutation set PMID:21179023
- YMD8: null, systematic mutation set PMID:21179023
- YTA7: null, systematic mutation set PMID:21179023
- ZUO1: null, classical genetics, increased resistance to tunicamycin-mediated endoplasmic reticulum stress compared to wt PMID:37984430

Phenotype: resistance to chemicals: increased (tunicamycin)
Parent terms: is a resistance to chemicals: increased
